Organism: Homo sapiens
Source: Harmonizome dataset TargetScan Predicted Nonconserved microRNA Targets
Set type: microRNA
Association: target gene-microRNA associations predicted using nonconserved miRNA seed sequences
Measurement: association by computational motif search

Genes (356):
TMEM179B ANAPC15 ZNF568 SAMD9 HEATR5B HSBP1 MTA2 CCDC149 HSDL1 CHMP2B ATRX GDPD4 OSBPL10 HSPA9 HPS1 TUBGCP3 LCLAT1 SEH1L DSG1 ASH2L DIABLO PIGY INTS9 AUNIP IL36B
DEMA1 THAP3 PRXL2A TMPRSS11E CLCN3 RAB3IP CSRP3 DCAF4L1 KCNN3 SFTPA2 SH3RF2 PTGER3 AMELX FAM185A SMS HACD3 IL7R ART1 FURIN C8orf33 ICA1L PKN3 LOC389831 ARGLU1 SPRY3
MRPS18C ASCC3 ROGDI DRD1 APC BATF GNRHR CYP2B6 METTL13 HIRIP3 CREBRF EI24 CFAP90 TTC22 EEF1AKMT2 MYH9 SCEL PHACTR1 GTF2H1 TMX1 NOAZFP GARIN1B KDM5D MAGEB3 ZNF268
EXOSC2 TREML2 JPH4 ACBD5 BACH2 SGMS2 RREB1 FAM229B ANGPTL7 P2RY6 ZNF16 FCRL1 TMEM139 ASB16-AS1 TNFSF4 KLK7 ARB2A ABLIM2 DCAF8 SFMBT1 AMIGO1 ZNF665 SPC25 LAMTOR3 PTPRO
GDF3 PLEKHO2 SMPDL3B ATG4C AGPAT5 PIAS4 SPATA13 CTSD RPRD2 HSD11B2 GAS2L1 PTPMT1 PKNOX2 R3HDM1 FZD2 SHISA7 PRKAB1 MCAT MKRN1 SULT2A1 PKD1L2 DET1 ZNF674 PMEPA1 SCN3B
OSBP CYP26A1 OGFOD2 PGBD2 ZNF233 PHKG2 SSC4D BEST3 CRX TREM1 STC2 BAZ2B SPEF2 MTHFD1L ITK ING1 WWC1 ZNF621 STK38L GLIPR2 RUFY3 H3-5 POFUT1 GPD2 TMEM51
MR1 COQ4 AFDN KCNAB2 MORF4L2 SP140L AGPS ZNF230 TIMM13 FASTKD2 METTL6 CCDC88C ZNF691 GIPR BATF3 HS6ST1 ADGRF4 DDX43 NCAN CD5 FAM81A TRIB2 CCDC174 GAN LRP4
QKI RAB6B COXFA4L3 MAGEB10 ZDHHC14 CELF6 POLR3A HMGCL NRIP2 SIRT6 IDO2 RAX SH2D5 GPR4 GPD1L ORMDL1 RPL28 TIMM21 VAT1L ANKRD33 DNAJC30 PIP5K1A PPFIBP1 ICAM1 CLDN11
RBPMS ZNF419 CRTAM NDRG3 TOP3A RCSD1 CDKN2B NHLH2 TOX4 THNSL1 UBTF TTC13 GIGYF2 HTT PANX2 ELAC2 ZNF555 RBM4 ZNF460 CSF1 ASB6 PSTPIP1 NUFIP2 NOS1AP BDKRB2
B3GAT1 AGFG2 DZIP1 MRPS27 ZFYVE21 AP5B1 TANC1 INMT VRTN FAM13A CENPBD1P PAM IRAK3 MYH14 PBLD TRIM31 ZDHHC5 HS1BP3 ZNF468 KLHL12 PEX13 ABRAXAS2 ASPH FHDC1 CENPF
NUP98 STEEP1 FAS MAP3K20 IFNA14 UBXN7 PRSS46P MAP1LC3C SLC11A2 CHST15 BNC2 SLC36A2 INO80E MOB3C ERMP1 EPX MSANTD3 ARSF BPGM SLC2A11 MKI67 IQSEC1 BRD9 CLEC12A YTHDC1
TDRKH CR1 RUNX1T1 RPS6KB1 TRIM25 ZFP64 FDX2 BIRC6 NGB NSRP1 TSPAN11 TOR1AIP1 CT62 FBXO47 GABRB2 LY86 UFSP2 NFKBIZ GM2A P2RX6 RAB9B HOXB4 CPLANE1 TMEM52B RBM33
TRMT10B VSTM4 HHAT HP TMEM140 ADAMTS17 ARRB1 ZNF343 OR2C3 PURA GRIK1 NCAM1 ADRB1 FAM114A2 ZNF346 MMD2 TRIT1 TRIP4 DCANP1 HPR SART1 SNX24 CTTNBP2NL IFNA21 ZNF566
C1orf21 DDX60L IFNA16 OBSCN AKAIN1 SLC16A10 ZNF562 SEMA3D PIGL GPD1 ZNF780B KDM2B BNIPL AHCYL2 GRIN3A CYYR1 ERICH5 BMPR2 FAM76B MUS81 PRTG ACSM1 PRKAB2 PTGS1 ANHX
TBL1Y CHRNB2 ZC3HC1 PET117 ADD2 APCDD1

Gene set: hsa-miR-483-3p
Link: http://www.targetscan.org/cgi-bin/targetscan/vert_70/targetscan.cgi?mirg=hsa-miR-483-3p
